# lumenal side of membrane

Organism: Mus musculus
Source: Gene Ontology annotations
Aspect: cellular component
Evidence codes: IDA direct assay

The leaflet of an organelle membrane that faces the lumen, including any protein embedded in, attached to, or peripherally associated with it.

Genes annotated directly (2):
- Kcnq1 (potassium voltage-gated channel, subfamily Q, member 1): located in, IDA (part of vestibular dark cell; part of vestibular system; part of plasma membrane) PMID:16901941
- Aqp2 (aquaporin 2): located in, IDA PMID:17409310

Further genes annotated to more specific terms (45):
- 2410137M14Rik (RIKEN cDNA 2410137M14 gene)
- Ambp (alpha 1 microglobulin/bikunin precursor)
- Bdh1 (3-hydroxybutyrate dehydrogenase, type 1)
- Canx (calnexin)
- Coa8 (cytochrome c oxidase assembly factor 8)
- Dmd (dystrophin, muscular dystrophy)
- Dnajc19 (DnaJ heat shock protein family (Hsp40) member C19)
- H13 (histocompatibility 13)
- H2-D1 (histocompatibility 2, D region locus 1)
- H2-K1 (histocompatibility 2, K1, K region)
- H2-L (histocompatibility 2, D region locus L)
- H2-M1 (histocompatibility 2, M region locus 1)
- H2-M10.1 (histocompatibility 2, M region locus 10.1)
- H2-M10.2 (histocompatibility 2, M region locus 10.2)
- H2-M10.3 (histocompatibility 2, M region locus 10.3)
- H2-M10.4 (histocompatibility 2, M region locus 10.4)
- H2-M10.5 (histocompatibility 2, M region locus 10.5)
- H2-M10.6 (histocompatibility 2, M region locus 10.6)
- H2-M11 (histocompatibility 2, M region locus 11)
- H2-M2 (histocompatibility 2, M region locus 2)
- H2-M3 (histocompatibility 2, M region locus 3)
- H2-M5 (histocompatibility 2, M region locus 5)
- H2-M9 (histocompatibility 2, M region locus 9)
- H2-Q1 (histocompatibility 2, Q region locus 1)
- H2-Q10 (histocompatibility 2, Q region locus 10)
- H2-Q2 (histocompatibility 2, Q region locus 2)
- H2-Q4 (histocompatibility 2, Q region locus 4)
- H2-Q6 (histocompatibility 2, Q region locus 6)
- H2-Q7 (histocompatibility 2, Q region locus 7)
- H2-Q8 (histocompatibility 2, Q region locus 8)
- H2-Q9 (histocompatibility 2, Q region locus 9)
- H2-T22 (histocompatibility 2, T region locus 22)
- H2-T23 (histocompatibility 2, T region locus 23)
- H2-T24 (histocompatibility 2, T region locus 24)
- H2-T27 (histocompatibility 2, T region locus 27)
- H2-T3 (histocompatibility 2, T region locus 3)
- H2-T5 (histocompatibility 2, T region locus 5)
- Ndufaf5 (NADH:ubiquinone oxidoreductase complex assembly factor 5)
- Noa1 (nitric oxide associated 1)
- Nucb1 (nucleobindin 1)
- Pkd2 (polycystin 2, transient receptor potential cation channel)
- Sppl2a (signal peptide peptidase like 2A)
- Sppl2b (signal peptide peptidase like 2B)
- Sppl2c (signal peptide peptidase 2C)
- Sppl3 (signal peptide peptidase 3)

Identifier: GO:0098576
Parent terms: is a side of membrane
Child terms with annotated genes: lumenal side of Golgi membrane (1); lumenal side of endoplasmic reticulum membrane (37); matrix side of mitochondrial inner membrane (7)
